Organism: Homo sapiens
Source: Orphanet rare diseases and associated genes

Associated genes (1):
- CLCN7 (Cl-/H+ antiporter 7): disease-causing germline mutation(s), PMID:11741829 PMID:20301306

Disease: Albers-Schönberg osteopetrosis
A sclerosing disorder of the skeleton characterized by increased bone density that classically displays the radiographic sign of ''sandwich vertebrae'' (dense bands of sclerosis parallel to the vertebral endplates).
Identifier: ORPHA:53
Parent terms: is a Osteopetrosis and related disorders; is a Disorder with optic nerve compression; is a Inherited bone marrow failure disorder with immune defect
